Organism: Caenorhabditis elegans
Source: WormEnrichr library Coexpression Predicted GO Biological Process 2018
Set type: genes predicted for the term from their co-expression with genes already linked to it

Genes (134):
- act-2 (Actin-2)
- ani-1 (Anillin-like protein 1)
- apr-1 (Adenomatous polyposis coli protein;Adenomatous polyposis coli protein-related protein 1)
- ari-1.4 (Ariadne domain-containing protein;RBR-type E3 ubiquitin transferase)
- arid-1 (AT-rich interactive domain-containing protein arid-1)
- aspm-1 (Calponin-homology (CH) domain-containing protein)
- athp-2 (Bromodomain adjacent to zinc finger domain protein 1A)
- ccr-4 (poly(A)-specific ribonuclease)
- cdc-25.1 (M-phase inducer phosphatase cdc-25.1)
- cdk-1 (Cyclin-dependent kinase 1)
- ced-3 (Cell death protein 3 subunit p17)
- cpb-3 (Cytoplasmic polyadenylation element-binding protein 3)
- crml-1 (CARMIL pleckstrin homology domain-containing protein)
- ctf-4 (WDHD1/CFT4 second beta-propeller domain-containing protein)
- cyk-4 (Rac GTPase-activating protein 1)
- daf-18 (Phosphatidylinositol 3,4,5-trisphosphate 3-phosphatase and dual-specificity protein phosphatase daf-18)
- ddx-17 (RNA helicase)
- dna-2 (DNA replication ATP-dependent helicase/nuclease DNA2)
- dpy-28 (Condensin complex subunit 1)
- drp-1 (Dynamin-1-like protein drp-1)
- drsh-1 (Ribonuclease 3)
- dscc-1 (Sister chromatid cohesion protein DCC1)
- dsh-2 (DiSHevelled related)
- efl-1 (E2F/DP family winged-helix DNA-binding domain-containing protein)
- emb-5 (Suppressor of Ty 6 homolog)
- ergo-1 (Piwi domain-containing protein;Piwi-like protein ergo-1)
- fzy-1 (WD repeat-containing protein fzy-1)
- gld-3 (Defective in germ line development protein 3)
- glp-1 (glp-1/Notch intracellular domain)
- gon-4 (GON-4-like protein)
- hat-1 (Histone acetyltransferase type B catalytic subunit)
- hcf-1 (Host cell factor homolog hcf-1)
- hcp-1 (HoloCentric chromosome binding Protein)
- hcp-6 (Condensin-2 complex subunit hcp-6)
- him-1 (Structural maintenance of chromosomes protein 1)
- him-17 (High Incidence of Males (increased X chromosome loss))
- hira-1 (Protein HIRA;Protein HIRA-like C-terminal domain-containing protein)
- hrde-1 (Argonaute protein hrde-1)
- hsr-9 (Protein hsr-9)
- icp-1 (Inner centromere protein ARK-binding domain-containing protein)
- ifet-1 (Translational repressor ifet-1)
- imb-2 (Importin N-terminal domain-containing protein)
- imb-3 (Importin N-terminal domain-containing protein)
- isw-1 (Chromatin-remodeling complex ATPase chain isw-1)
- lag-1 (Suppressor of hairless protein homolog)
- lex-1 (Tat-binding homolog 7)
- lin-54 (CRC domain-containing protein;Protein lin-54)
- lin-65 (ML domain-containing protein;RING-type domain-containing protein;uncharacterized protein)
- mcm-10 (Protein MCM10 homolog)
- mcm-4 (DNA replication licensing factor mcm-4)
- mcm-7 (DNA replication licensing factor MCM7)
- meg-1 (Protein meg-1)
- meg-2 (Protein meg-2)
- meg-4 (J domain-containing protein)
- mei-1 (Meiotic spindle formation protein mei-1)
- mel-28 (Protein mel-28)
- mes-4 (Histone-lysine N-methyltransferase mes-4)
- mex-1 (C3H1-type domain-containing protein)
- mex-5 (Zinc finger protein mex-5)
- mlh-1 (DNA mismatch repair protein S5 domain-containing protein)
- mre-11 (Double-strand break repair protein mre-11)
- msh-2 (DNA mismatch repair proteins mutS family domain-containing protein)
- mtr-4 (mRNA transport homolog 4)
- mus-101 (BRCT domain-containing protein)
- mut-7 (Exonuclease mut-7)
- nasp-2 (Tetratricopeptide SHNi-TPR domain-containing protein)
- nmy-2 (Myosin-11)
- npp-10 (Nuclear pore complex protein Nup98)
- npp-11 (Nsp1_C domain-containing protein)
- npp-14 (Nuclear pore complex protein 14)
- npp-15 (Nuclear pore complex protein 15)
- npp-19 (Nucleoporin NUP35)
- npp-21 (TPR_MLP1_2 domain-containing protein)
- npp-3 (Nuclear Pore complex Protein)
- npp-5 (Nuclear pore complex protein 5)
- npp-6 (NUP160 middle TPR domain-containing protein)
- npp-8 (Nucleoporin Nup133/Nup155-like C-terminal domain-containing protein;Nucleoporin Nup133/Nup155-like N-terminal domain-containing protein;Nucleoporin_N domain-containing protein)
- npp-9 (Nuclear Pore complex Protein)
- orc-1 (Origin recognition complex subunit 1)
- par-4 (Serine/threonine-protein kinase par-4)
- pash-1 (DRBM domain-containing protein)
- patr-1 (Protein PAT1 homolog 1)
- pcn-1 (Proliferating cell nuclear antigen)
- pgap-1 (GPI inositol-deacylase)
- pig-1 (Maternal embryonic leucine zipper kinase)
- plk-1 (Serine/threonine-protein kinase plk-1)
- pold-1 (DNA polymerase delta catalytic subunit)
- pole-1 (DNA polymerase epsilon catalytic subunit)
- prp-19 (Pre-mRNA-processing factor 19)
- prp-8 (Pre-mRNA-splicing factor 8 homolog)
- rad-51 (DNA repair protein RAD51 homolog)
- rae-1 (mRNA export factor rae-1)
- rcor-1 (REST corepressor rcor-1)
- rga-3 (Rho-GAP domain-containing protein)
- rict-1 (RICTOR_N domain-containing protein;Rapamycin-insensitive companion of mTOR domain-containing protein)
- rnr-1 (Ribonucleoside-diphosphate reductase large subunit)
- rod-1 (Kinetochore-associated protein rod-1)
- rpn-2 (26S proteasome non-ATPase regulatory subunit 1)
- scc-1 (Sister chromatid cohesion protein 1)
- scc-2 (Nipped-B-like protein scc-2)
- sep-1 (Separin homolog sep-1)
- sftb-1 (Splicing factor 3B subunit 1 domain-containing protein)
- sin-3 (Paired amphipathic helix protein sin-3)
- skp-1 (mammalian SKIP (Ski interacting protein) homolog)
- smc-4 (Structural maintenance of chromosomes protein 4)
- spd-2 (Spindle-defective protein 2)
- spt-16 (FACT complex subunit spt-16)
- sun-1 (Sun domain-containing protein 1)
- sup-17 (Disintegrin and metalloproteinase domain-containing protein 10 homolog)
- sur-2 (Mediator of RNA polymerase II transcription subunit 23)
- swsn-2.2 (SWI/SNF chromatin-remodeling accessory subunit 2)
- T19H12.2 (Acidic leucine-rich nuclear phosphoprotein 32-related protein 2)
- tba-1 (Tubulin alpha chain)
- tba-2 (Tubulin alpha-2 chain)
- tbc-2 (PH domain-containing protein)
- tbp-1 (TATA-box-binding protein)
- tim-1 (Protein timeless homolog)
- tlk-1 (Protein kinase domain-containing protein;Serine/threonine-protein kinase tousled-like 1)
- top-2 (DNA topoisomerase 2 top-2)
- uba-2 (SUMO-activating enzyme subunit uba-2)
- ubq-1 (Ubiquitin-related)
- ubr-5 (E3 ubiquitin-protein ligase UBR5)
- ulp-1 (Sentrin-specific protease)
- ulp-2 (Ubiquitin-like protease 2;Ubiquitin-like protease family profile domain-containing protein)
- usip-1 (U6 snRNA-specific terminal uridylyltransferase)
- usp28 (USP domain-containing protein;putative ubiquitin carboxyl-terminal hydrolase K02C4.3)
- wapl-1 (WAPL domain-containing protein;Wings apart-like protein homolog 1)
- wee-1.3 (Membrane-associated tyrosine- and threonine-specific cdc2-inhibitory kinase wee-1.3)
- xpo-1 (Exportin-1 C-terminal domain-containing protein;Importin N-terminal domain-containing protein)
- zen-4 (Kinesin-like protein)
- ZK524.4 (SNF-related serine/threonine-protein kinase)
- zwl-1 (Protein zwilch homolog)
- zyg-12 (Zygote defective protein 12)
- zyg-9 (Zygote defective protein 9)

Gene list: establishment of protein localization to organelle (GO:0072594)
